# microdomain

Organism: Homo sapiens
Source: Harmonizome dataset GeneRIF Biological Term Annotations
Set type: biological term
Association: gene-biological term associations from literature-supported statements describing functions of genes
Measurement: association by literature curation

Genes (31):
- F2R (coagulation factor II thrombin receptor)
- SLC6A3 (solute carrier family 6 member 3)
- ITGB1 (integrin subunit beta 1)
- HRC (histidine rich calcium binding protein)
- CD81 (CD81 molecule)
- BST2 (bone marrow stromal cell antigen 2)
- CD9 (CD9 molecule)
- RAB14 (RAB14, member RAS oncogene family)
- FN1 (fibronectin 1)
- RYR2 (ryanodine receptor 2)
- APP (amyloid beta precursor protein)
- SNX1 (sorting nexin 1)
- CD19 (CD19 molecule)
- ITPR1 (inositol 1,4,5-trisphosphate receptor type 1)
- AGTR1 (angiotensin II receptor type 1)
- RAB11FIP1 (RAB11 family interacting protein 1)
- PKD2 (polycystin 2, transient receptor potential cation channel)
- CACNA1A (calcium voltage-gated channel subunit alpha1 A)
- HGS (hepatocyte growth factor-regulated tyrosine kinase substrate)
- ANK2 (ankyrin 2)
- F3 (coagulation factor III, tissue factor)
- AKT1 (AKT serine/threonine kinase 1)
- CAV1 (caveolin 1)
- CD38 (CD38 molecule)
- ITGA3 (integrin subunit alpha 3)
- STIM1 (stromal interaction molecule 1)
- P2RY1 (purinergic receptor P2Y1)
- SLC4A1 (solute carrier family 4 member 1 (Diego blood group))
- PKD1 (polycystin 1, transient receptor potential channel interacting)
- ANPEP (alanyl aminopeptidase, membrane)
- SPHK1 (sphingosine kinase 1)
